Gene set: Chronic polyradiculoneuritis
Species: Homo sapiens
Database: Enrichr library Rare Diseases AutoRIF Gene Lists
Set type: genes associated with a disease
Resource: https://amp.pharm.mssm.edu/geneshot/

Genes (113):
ABO, ABR, ACD, ADM, AGA, AIF1, AIP, APC, AQP4, ARC, BCR, BID, C2, C3, C5, C7, CA2, CASP8, CBS, CCL19, CCL2, CCR2, CCR5, CD14, CD19,
CD1A, CD1B, CD1E, CD28, CD34, CD4, CD40, CD52, CD59, CD68, CD80, CD86, CLDN5, CLEC10A, CNTF, CNTN1, CNTN2, CNTNAP1, CNTNAP2, COIL, CRP, CST3, CXCL10, CXCL12, CXCL9,
CXCR4, DDC, DSP, FAS, FASLG, FCGR2B, FOXP3, GAL, GJB1, GLDN, GSC, HGF, HLA-A, HLA-B, HLA-DQB1, HLA-DRB1, HP, IAPP, ICAM1, IL10, IL17C, ITCH, ITGA4, KIN, LIF,
LSS, MAG, MAL, MBP, MFN2, MIP, MPZ, MSR1, MUSK, NAPB, NES, NFASC, NGF, NIN, NODAL, NRCAM, PALM, PIGA, PML, PMP22, PNP, POLE, POLG, POMC, PRKN,
PTGS2, REN, RHO, SH2D2A, SLA, SOD1, STAM, TGFB1, TLE5, TNF, TNFSF13B, TST, TTR
